# malignancies

Organism: Homo sapiens
Source: Harmonizome dataset Phosphosite Textmining Biological Term Annotations
Set type: biological term
Association: protein-biological term associations by occurrence of biological term in abstracts of publications describing phosphosite on protein
Measurement: association by text-mining

Genes (76):
SYK, IFNAR1, PRLR, MAPK14, TP53, STAT5B, CDKN1B, MTOR, PDPK1, CHEK1, BIK, MDM2, MAPK3, PIK3R1, MCTS1, VAV1, AKT1, CFL1, MAPK9, RPS6, EGFR, IRF4, H3C2, ETS1, MCL1,
BCL2, PRKCA, MAP2K1, KMT2E, MYC, GAB2, RPA2, ERBB2, PPP2CA, RAG2, ATM, SNAI1, CBL, GSK3A, RASGRP1, GCSAM, CCND2, INCA1, RPS6KA1, IRF8, YAP1, H3-3B, STAT3, ERBB3, AR,
GSK3B, SRC, ETS2, H2AX, MAPK1, RAF1, CTNNB1, MAPK8, SWAP70, NR3C1, VIM, TSC2, EIF4EBP1, CCND3, H3C1, STAT5A, BAD, CHEK2, FHIT, AKT1S1, MYB, RICTOR, UBE2I, CKAP2, MYL12B,
JAK2
